Organism: Homo sapiens
Source: CellMarker 2.0
Tissue: Placenta
Condition: normal

Marker genes (1):
- MRC1 (mannose receptor C-type 1): reported as CD206; experiment (PMID 32973787)

Cell type: M2 macrophage, Placenta
Cell Ontology: CL:0000890
Papers: Altered Levels of Decidual Immune Cell Subsets in Fetal Growth Restriction, Stillbirth, and Placental Pathology. Frontiers in immunology 2020 (PMID 32973787)
